FIGLA (folliculogenesis specific bHLH transcription factor)
Homo sapiens, ChEA3 tissue library, pancreas

Content: genes co-expressed with the factor in samples of this tissue

Co-expressed genes (300):
RP4-655L22.4, SEPTIN14P1, RP11-536C10.10, POM121L10P, FAM149B1P1, RP11-12N13.1, CTC-444N24.9, RP4-801G22.3, MRPL50P1, RP11-571E6.1, CUBNP1, RP11-252O18.3, OR7E129P, COXFA4P2, RP11-1259L22.2, PCNAP4, RP11-1394O16.1, HMGN1P20, ZPR1, FEM1AP4, RP11-279E1.1, SSU72P1, RPS12P10, HMGN1P36, NUTF2P3,
HMGB3P8, RPL13AP5, CTC-273B12.7, AC005559.3, CTC-534B23.1, RPS24P1, VN1R3, RP11-447L10.1, TAS2R40, MRPL50P2, MAGEB1, CTD-2561J22.1, IGBP1P5, RPL14P5, CHCHD4P4, RP11-101E5.7, TXNP5, RP11-241I20.1, E2F6P1, POLD2P1, SDR42E1P1, CICP5, CR848007.5, RP11-300I6.5, DNAJC8P1,
ADIPOR1P1, NR2F1, RP11-548K12.10, ZNF736P10Y, CYCSP39, NRROS, SP7, ADD2, HOXB8, RP11-436H11.1, RP11-457D20.1, TBC1D3JP, LOC102723475, DOCK11, GXYLT1P6, RP11-96J15.1, SETP2, CBY2, TERF1P2, SEMA3A, YY1P2, RP11-761N21.2, PABPN1L, ABHD17AP3, ME2,
SPACA1, SNRPGP9, HSPB1P1, CTB-180A7.8, HTR6, LMNTD1, PIN1P1, TRIM77BP, SNRPEP4, RAB27B, OSR1, RP11-267J23.4, RSPO4, RP11-1012A1.7, RP11-390K5.1, GOLGA8T, NDUFV3, RP11-328J14.2, SLC16A1P1, FAM90A13, STK17A, SLC20A1P1, ZFHX3, RP11-841C19.4, ADARB1,
RP11-382N13.3, ABCA10, TCF7, DNAJC2, RP3-452M16.1, DHTKD1, C1QL1P1, KLF15, RTTN, SLC39A10, CUBN, RPS20P23, AC068538.2, GSG1L, RAP2B, EIF3IP1, RP11-80F22.8, OR8B8, SEC63P1, RRP1B, FAM86GP, CICP9, RP11-529I21.2, RTL3, TFAP2A,
EBF3, ICAM5, RPS23P10, THSD1, RCAN1, OR2M7, RP11-575G13.2, AC104843.3, CKS1BP3, PSPC1P1, RP11-3J10.7, RP11-430C1.2, SNRPGP2, CBX3P9, UHRF2, ALDH7A1, UBE2V1P10, RP11-467L19.11, RUMY3, RP11-489M13.1, VN1R5, SIAE, TBC1D3P1, IGKV1D-32, ERCC6,
RP5-862K6.4, LORICRIN, IGHV3-57, SLC29A4P1, GINS4, LYPLA1P2, RP11-61D1.3, RP11-864G5.1, CEP57L1P1, HECW1, RP11-312J18.5, ZNF217, GOLGA8H, RP11-812E19.12, RP11-534L6.3, RP11-203P23.2, SPATA19, SLC5A3, OR2AG1, RP11-466H18.1, COL6A4P1, RP11-846F4.11, PSIP1, PDE10A, NFU1P2,
LIG3, RANP7, HK2P1, EIF2S3, RAC1P1, RP11-137J7.3, CTRL, RP11-59E19.3, SFRP1, RP11-107P7.1, HNRNPCL2, OR5K3, CCDC15, HOXB9, RFC5P1, AMY2B, LPAR3, SIX1, RP11-97N10.1, SERPINB9, CELA2A, RPL23P10, TMED10P1, LOC102724560, RP11-212J19.1,
GRIN2C, TRIM60P19, GAS1, RP11-53I6.1, ATP5PBP2, RP11-822P1.1, ODF2, AC007967.2, RPL23AP24, PEX1, ANKRD50, RP11-478B9.3, AC114755.3, NPM1P45, LTN1, SPTLC1P1, RP11-536C10.14, RASL10B, F2R, AC013410.1, RP11-248E9.4, RP11-286H14.4, DENND5B, CDRT15L2, FOXD2,
RP11-61G24.1, SAPCD2P2, PGAP1, OR2T12, RP11-313I2.5, LAP3P1, GPSM2, KCNIP3, FMO11P, RP11-331H2.3, TSPY9, SGK1, APOBEC3C, AC113618.2, BOD1L2, RPL26P9, IGKV1-35, CTRC, MTND5P1, HSFY1P1, RPL23, PRDM8, OFD1P9Y, CPA1, FTLP12,
ARL5AP3, GSC, GPAT3, RPL24P7, RP11-641D5.1, AQP8, ANKRD30BL, ACTRT2, CELA3B, CCNHP1, NUP155, SERBP1, CH507-210P18.3, RP11-158I3.1, IGHV1OR16-4, ZNF280A, NUF2, SLC6A12, SYCN, KCNJ12, POLA1, RP11-329A14.1, SETP7, RP11-1060J15.5, LIPA,
AC019185.2, GU182351.6, AC006335.6, PRPS2, RP11-109N23.1, RBM17P3, HSD17B1P1, RP3-382I10.2, OR51I2, OR11M1P, AC074033.1, LDHBP3, KIF20B, WNT10B, KPLCE, IQCJ, MOK, FOXD4L3, GP2, YBX1P1, CTD-2008P7.7, BRINP3, UBE2NP1, USP17L14P, OR5AL1
